Organism: Homo sapiens
Source: Enrichr library Rummagene transcription factors
Set type: gene sets mined from supplementary tables of open-access papers
Resource: https://rummagene.com/

Genes (1292):
AADACL4, AAK1, ABAT, ABHD17A, ABRAXAS1, ACADL, ACAP1, ACE, ACHE, ACOD1, ACSBG1, ACSL5, ACTA1, ACTC1, ACTL6B, ADAM17, ADAM23, ADAMTS1, ADAMTS10, ADAMTSL5, ADARB1, ADCYAP1R1, ADGB, ADGRA1, ADGRB1,
ADGRB3, ADGRE2, ADGRE5, ADGRL3, ADIPOQ, ADORA1, AGAP2, AGR2, AGTR1, AHCY, AHCYL2, AHI1, AK7, AK8, AKAP14, AKR1B10, AKR1B15, AKR1D1, ALAS1, ALB, ALDH1A1, ALDH1A2, ALDH3B1, ALDOB, ALDOC,
ALPL, AMIGO1, AMPD3, AMTN, ANGPTL7, ANK3, ANKRD1, ANKRD29, ANKRD34A, ANKRD34C, ANKRD65, ANKRD66, ANKS1B, ANKS6, ANP32E, ANXA3, AP3B2, AP3S1, APBA2, APBB3, APC2, APLP1, APOA1, APOA2, APOA4,
APOB, APOC2, APOLD1, AQP2, AQP5, AREG, ARF4, ARF5, ARG2, ARHGAP30, ARHGAP45, ARHGEF1, ARL2BP, ARL6IP1, ARMC3, ARMCX4, ARPP19, ARPP21, ARRDC3, ARSB, ASB11, ASPH, ASPNAT, ATCAY, ATOH8,
ATP1A2, ATP1B1, ATP2B2, ATP2C2, ATP5F1D, ATP5MK, ATP5PB, ATP5PF, ATP6V0E2, ATP7B, AVPI1, AVPR1B, B3GALT2, B3GAT1, B3GNT2, B3GNT4, BAAT, BAIAP2L1, BAP1, BBS9, BCAN, BCO2, BEX4, BICD2, BICDL1,
BICDL2, BLVRB, BMERB1, BPIFA1, BPIFB1, BPIFB4, BRI3, BRINP2, BRSK2, BST1, BTG2, C1QTNF2, C1QTNF6, C4BPA, CA11, CA12, CA3, CACNG3, CACNG4, CACNG5, CACNG7, CADM2, CADM3, CALB1, CALY,
CAMK2B, CAMKV, CAMLG, CAMTA1, CAPSL, CARMIL2, CASKIN1, CAVIN3, CBLIF, CBLL1, CBLL2, CCDC136, CCDC180, CCDC39, CCDC78, CCDC81, CCK, CCL11, CCL13, CCL8, CCN1, CCN2, CCNO, CCR7, CD177,
CD2, CD209, CD27, CD3D, CD3E, CD3G, CD4, CD44, CD55, CD5L, CD68, CD7, CDC42, CDC42EP3, CDH23, CDHR3, CDHR5, CDK5R1, CDKL4, CELF3, CELF4, CEND1, CEP112, CES1, CES1P1,
CES2, CETN2, CFAP100, CFAP126, CFAP141, CFAP161, CFAP221, CFAP251, CFAP263, CFAP43, CFAP44, CFAP52, CFAP57, CFAP58, CFAP61, CFAP65, CFAP69, CFAP70, CFAP77, CH25H, CHCHD5, CHDH, CHGB, CHIC2, CHMP5,
CHRNB2, CHST15, CINP, CITED2, CKMT2, CLCN2, CLDN15, CLDN23, CLEC3B, CLIC3, CLIP3, CLIP4, CLSTN1, CLSTN3, CLTB, CLVS2, CNKSR2, CNNM1, CNNM2, CNR1, CNTN1, CNTN2, COG3, COL11A2, COL15A1,
COL1A1, COL1A2, COL3A1, COL4A1, COL4A2, COL4A5, COL9A2, COL9A3, COMMD6, COPE, COPS9, COQ7, COX5B, COX7B, CPE, CPLX1, CPLX2, CPNE4, CPNE6, CPNE7, CPNE9, CPZ, CRB2, CRLF1, CRLF3,
CRMP1, CROCC2, CSPG5, CSRP3, CST3, CTNNA2, CTNND2, CTSE, CTSF, CTSG, CTSL, CTSV, CUX2, CXCL13, CXCL17, CXCR5, CYFIP2, CYP2F1, CYP2F2P, CYP2J2, CYP46A1, CYP4F3, CYP4V2, DACT1, DAD1,
DAO, DAZAP1, DBN1, DCAF6, DCLK1, DCXR, DDN, DEGS1, DGKA, DIRAS2, DISP2, DLG4, DLGAP1, DLGAP3, DLK1, DLX1, DNAAF11, DNAAF6, DNAH1, DNAH10, DNAH11, DNAH12, DNAH17, DNAH3, DNAH5,
DNAH6, DNAI1, DNAI2, DNAI3, DNAI7, DNAJB13, DNAJC5, DNAJC6, DNAJC7, DNALI1, DNASE2, DOCK10, DOCK3, DOK4, DPH3, DPH3P1, DPP10, DPP6, DPT, DPY30, DPYSL2, DRC11, DRC3, DRC7, DRD2,
DRP2, DUSP1, DUSP26, DUSP6, DYDC2, DYNC1I1, DYNLRB2, DYNLT4, DYRK1B, E2F6, ECE1, ECHDC1, ECM2, ECT2L, EDIL3, EEF1A1, EEF1A1P5, EEF1A2, EEF1D, EEF1G, EFCAB6, EFHC1, EFHD1, EFNB1, EFR3A,
EGLN3, EGR1, EGR2, EIF2S2, ELANE, ELAPOR1, ELAPOR2, ELAVL2, ELAVL3, ELAVL4, ELFN2, ELMOD1, ELN, ELOVL4, ELOVL5, ELOVL7, ELP2, EMC1, EMC6, EMCN, EMID1, EML5, ENAH, ENKUR, ENO1,
ENO2, ENOX1, ENTPD4, EPB41, EPCAM, EPHA1, EPHA3, EPHB4, ERH, ERMN, ERP29, ERRFI1, ESPN, ESYT1, ETFRF1, ETNPPL, EVPL, EWSR1, EZH1, FABP1, FABP5, FABP5P3, FABP7, FADS6, FAIM2,
FAM131B, FAM162B, FAM163B, FAM171B, FAM216B, FAM219A, FAM234B, FAM81B, FAR2, FBLN5, FBP1, FBXL16, FBXO41, FCGRT, FCMR, FERMT2, FGD3, FGF11, FGFR1OP2, FHAD1, FIS1, FKBP10, FKBP3, FKBP5, FLNB,
FLT1, FLYWCH1, FMNL1, FMNL2, FMO2, FMO3, FMO5, FNDC5, FOS, FOSB, FOXA2, FOXF1, FOXJ1, FOXN3, FOXP4, FREM1, FSTL1, FSTL4, FZD3, G0S2, GABBR1, GABRA3, GABRA5, GABRD, GABRG2,
GAD1, GAD2, GADD45A, GALNT16, GALNT6, GALNT9, GALNTL6, GAP43, GCNT4, GDF10, GDF15, GEMIN7, GET4, GFAP, GFRA3, GIMAP4, GIPC1, GJB2, GJC2, GLDC, GLRB, GLRX5, GLYAT, GMIP, GNAI1,
GNAI2, GNAS, GNB5, GNG13, GNG3, GNGT2, GOLGA4, GOLGA7B, GOLPH3, GOT1, GOT2, GPAM, GPER1, GPIHBP1, GPM6A, GPR101, GPR162, GPR17, GPR37, GPR37L1, GPR61, GPRC5B, GPX1, GPX3, GPX4,
GRIA1, GRIA2, GRIA3, GRID1, GRID2IP, GRIK2, GRIK4, GRIN1, GRIPAP1, GRM2, GRM3, GRM7, GTF2A2, HACD1, HACL1, HAP1, HAPLN2, HAPLN4, HBP1, HEPACAM, HERPUD1, HERPUD2, HES1, HK3, HLA-DOA,
HLX, HMCN2, HNRNPA2B1, HOXB2, HP1BP3, HPCA, HPCAL4, HPD, HPX, HSD17B4, HSPB1, HYAL1, HYAL2, HYDIN, ID1, ID2, IDH3A, IDNK, IER3, IFI30, IFT122, IFT88, IGFBP3, IGFBP5, IGFBP6,
IGSF1, IGSF21, IGSF8, IKBKE, IL16, IL21R, IL7R, ILDR2, IMPA1, IMPDH1, INF2, INPP5J, INTS5, IP6K2, IPCEF1, IQSEC3, IRF2BP2, IRX3, IRX5, ISLR, ITIH3, ITIH4, ITK, IVNS1ABP, JADE2,
JAG2, JAKMIP2, JAKMIP3, JPH3, JPH4, JUN, JUNB, KCNA1, KCNA2, KCNAB2, KCNC1, KCND2, KCNH1, KCNIP2, KCNJ10, KCNJ16, KCNJ9, KCNK2, KCNK9, KCNMA1, KIF1A, KIF21B, KIF5A, KIFC2, KIRREL3,
KLF2, KLF6, KLK7, KMT2C, KMT2D, KRT4, L1CAM, LAMC1, LAMP5, LBP, LCK, LCT, LDB2, LEF1, LENG8, LEPR, LGALS3, LHFPL4, LLGL2, LMNA, LMO1, LMO3, LMTK1, LMTK2, LONRF2,
LOX, LOXL1, LPIN1, LRFN4, LRFN5, LRP10, LRP11, LRP2, LRRC23, LRRC36, LRRC55, LRRC56, LRRC8A, LRRC9, LRRN1, LRRN4, LRRTM1, LTBP3, LTO1, LUM, LUZP2, LY6D, MAGEE1, MAL, MALSU1,
MAP1A, MAP1LC3A, MAP2, MAP3K14, MAP3K19, MAPK1, MAPK11, MAPK15, MAPK4, MAPK8IP2, MAPK8IP3, MARF1, MAST1, MATN2, MBOAT2, MBP, MC5R, MCEMP1, MCF2L, MED11, MED21, MED25, MED30, MEIS2, METRNL,
MFAP2, MFAP4, MFNG, MGAT3, MGAT4B, MGLL, MGRN1, MICALL1, MICOS10, MIF4GD, MIGA1, MIMS2, MINAR2, MINK1, MLC1, MMD2, MMP15, MMP2, MNS1, MOBP, MOG, MOGAT1, MOGAT2, MPC2, MPND,
MPO, MPPED1, MPV17L2, MPZ, MRC2, MROH9, MRPL14, MRPL52, MRPL53, MRPL57, MRPL9, MT3, MTLN, MTPN, MTTP, MTUS1, MTUS2, MUC20, MUCL3, MXD3, MYADM, MYB, MYBBP1A, MYCL, MYCLP1,
MYO1C, MYT1, MYT1L, NALCN, NANS, NAP1L2, NAP1L5, NAPA, NCAM1, NCAN, NCDN, NCR1, NDRG4, NDUFA2, NDUFA3, NDUFB6, NDUFC1, NDUFS6, NELL2, NEU3, NEURL2, NFKBIA, NID1, NLGN2, NLGN3,
NME5, NME9, NOG, NOL4, NOS2, NOSTRIN, NOTUM, NPNT, NPPA, NPY, NR1D1, NR4A1, NRARP, NREP, NRIP3, NRN1, NRSN2, NRXN3, NSF, NSG1, NT5DC2, NTSR2, NUDT14, NUP210, NXPE4,
OBSL1, ODAD1, ODAD3, OGDHL, OGT, OLAH, OLFM1, OLFM4, OLFML2B, OMG, OPRL1, OST4, P2RY2, P3H1, P3H3, P3H4, PACRG, PACSIN1, PAK1, PAK5, PALM, PAQR6, PAQR8, PARD3B, PARM1,
PAX6, PCBP3, PCDH10, PCDH7, PCDHAC2, PCDHGB7, PCNX2, PCP4, PCSK1N, PDE1B, PDE4DIP, PDE7A, PDGFRA, PDLIM3, PDLIM7, PDZD4, PDZK1, PDZK1P1, PEG3, PELI2, PELO, PET100, PFKP, PFN1, PGM5,
PGR, PHACTR3, PHF24, PHYHIP, PI16, PI4KA, PIANP, PIERCE2, PIGF, PIGM, PIK3CD, PIM2, PIM3, PIN1, PKHD1L1, PLA2G4E, PLAAT1, PLCB2, PLD5, PLK3, PLK5, PLOD1, PLP1, PLPPR4, PLS3,
PLTP, PLVAP, PLXNA3, PMEPA1, PNISR, PNMA8B, PNN, PNPLA3, POGLUT2, POLR1H, POLR2K, POLR2L, POMP, PON1, POR, POSTN, POU2AF1, PPBP, PPDPF, PPFIA2, PPIC, PPIL6, PPP1R14C, PPP1R15A, PPP1R36,
PPP1R3C, PPP1R9B, PPP2R2C, PPP6R2, PRDM4, PREPL, PRKAR1B, PRKCG, PRKCQ, PRMT1, PRRT2, PRSS8, PSAT1, PSCA, PSD2, PSMA4, PSPH, PTGS1, PTN, PTP4A3, PTPDC1, PTPN5, PTPRZ1, PUM1, PXDN,
PYGB, QARS1, QPCT, RAB11A, RAB11B, RAB2A, RAB33A, RAB37, RAB39B, RAB3A, RAC2, RACK1, RAD23B, RAP1B, RAP1BL, RAP1GAP2, RAPGEF3, RAPGEF4, RAPGEFL1, RASAL3, RASGRP1, RASL10B, RASSF2, RAVER2, RBIS,
RBM24, REC8, REG1A, REG1B, REG4, RELN, RERE, RESP18, RET, RGCC, RGN, RGS1, RGS2, RGS22, RGS5, RGS7, RHBDF1, RHOB, RHOBTB2, RHOT2, RIMBP2, RIMS1, RIPOR2, RND3, RNF125,
RNF157, RNF182, ROMO1, RPH3A, RPL11, RPL13, RPL23, RPL3, RPL35A, RPS14, RPS24, RPS28, RRAGD, RSL24D1, RSPH4A, RTF1, RTN1, RTN4, RUNDC3A, S100A5, S100B, S1PR1, SALL1, SALL3, SAP18,
SAT1, SCAMP5, SCARB1, SCG2, SCG3, SCGB3A2, SCGN, SCML4, SCN2B, SCRN1, SCRT1, SEC13, SEC61A2, SEC61B, SELENOF, SEMA4F, SEMA4G, SEPTIN6, SERPINA3, SERPINC1, SERPIND1, SERPINE1, SERPINF1, SERPINH1, SERPINI1,
SEZ6, SEZ6L2, SFRP2, SFTA2, SGCE, SGK1, SH3BP5, SH3GL2, SHANK1, SHANK2, SHC3, SHMT2, SKAP2, SKIDA1, SLC12A1, SLC13A3, SLC17A7, SLC1A2, SLC1A3, SLC22A8, SLC30A3, SLC32A1, SLC38A3, SLC39A4, SLC43A2,
SLC45A1, SLC4A10, SLC4A8, SLC51B, SLC6A1, SLC6A11, SLC6A13, SLC6A15, SLC6A17, SLC6A7, SLC7A5, SLCO1A2, SLCO2A1, SLIRP, SLITRK1, SLITRK2, SLITRK4, SMAD6, SMARCA4, SMARCAD1, SMCO4, SMIM1, SMIM24, SMIM8, SNAI1,
SNAI2, SNAP25, SNAP91, SNCAIP, SNCB, SNCG, SNPH, SNTG2, SNU13, SOCS3, SOD1, SOX8, SPAG17, SPAG6, SPAG8, SPARC, SPATA17, SPATA25, SPCS1, SPCS3, SPHKAP, SPI1, SPOCK1, SPOCK2, SPOCK3,
SPON2, SPRY1, SPRY2, SPTAN1, SPTB, SPTBN2, SPTLC3, SRCIN1, SRF, SRGAP3, SRPK1, SRRM2, SRRM3, SRXN1, SSH1, ST8SIA3, STAC2, STEAP4, STK32C, STMN2, STMN3, STMND1, STOML3, STPG1, STX1B,
STXBP1, SUB1, SUGCT, SULT4A1, SUSD4, SUSD6, SV2A, SV2B, SVOP, SYN1, SYN2, SYNGR1, SYNGR2, SYNGR3, SYNPR, SYP, SYPL1, SYT1, SYT11, SYT12, SYT5, SYT9, TAC1, TAFA5, TAGLN3,
TAPT1, TARDBP, TBC1D10C, TBC1D19, TBC1D9B, TBX18, TBX2, TBX21, TBXT, TCAP, TCEAL8, TEK, TEKT2, TEKT4, TEKT5, TENM2, TENT5C, TFG, TGDS, TGFB3, TH, THY1, TIMM17B, TIMP4, TJAP1,
TLCD3B, TLE1, TLE5, TM6SF2, TMED2, TMEM100, TMEM106C, TMEM11, TMEM130, TMEM132C, TMEM160, TMEM229A, TMEM232, TMEM240, TMEM243, TMEM259, TMEM273, TMEM35A, TMEM38A, TMEM50A, TMEM64, TMEM86A, TMPPE, TMX4, TNNT1,
TNPO2, TOM1L2, TOMM22, TOMM7, TPRG1L, TPST2, TRAF3IP3, TRAF4, TRANK1, TRIB1, TRIM3, TRIM35, TRIM9, TRPM3, TSPAN1, TSPAN13, TSPAN32, TSPAN6, TSPO, TSPYL2, TSPYL4, TSSC4, TST, TTBK1, TTC12,
TTC21A, TTC3, TTC9B, TTR, TTYH1, TUB, TUBA1A, TUBA4A, TUBA8, TUBB2A, TUBB4A, TUBB4B, TUFT1, TXN, UBASH3B, UBE2A, UBE2B, UBE2D2, UBE2QL1, UCHL1, UMOD, UNC119, UNC79, UPK1B, UPK3B,
URM1, USP11, VAMP1, VAPB, VASH1, VAT1L, VIL1, VIPR1, VIT, VPS29, VPS37B, VSTM2L, VWA3A, VWA5B1, VWA5B2, WASF1, WBP1, WDFY1, WDFY4, WDR86, WDR93, WFDC1, WNT2, WNT2B, WT1,
WTAP, WTIP, XPNPEP2, YIPF4, YPEL3, YPEL4, ZAP70, ZBTB4, ZBTB7B, ZFP36, ZFP36L1, ZFYVE28, ZG16, ZMYND10, ZNF483, ZNF750, ZNF804A

Set: PMC9181267-mmc3.xls-FILTERED OLD-INFvsYOUNG-INF LUN-hsapiens Homolog Ensembl Gene TOPORS
Study: PMC9181267
